# CERS6

Organism: Homo sapiens
Source: miEAA, NPInter mature

microRNAs (14):
hsa-miR-873-5p, hsa-miR-200b-3p, hsa-miR-429, hsa-miR-1298-5p, hsa-miR-27a-3p, hsa-miR-6807-3p, hsa-miR-488-3p, hsa-miR-4676-3p, hsa-miR-217-5p, hsa-miR-101-3p, hsa-miR-200c-3p, hsa-miR-892c-3p, hsa-miR-27b-3p, hsa-miR-452-3p
